Gene list: GOBP_IMMUNE_EFFECTOR_PROCESS
Species: Mus musculus
Database: MSigDB 2026.2.Mm, GO biological process
Description: immune effector process
Exact source: GO:0002252

Members (794):
4930438A08Rik, 6030468B19Rik, A2m, Abcc1, Abl1, Abr, Ace, Ada, Adam10, Adora2b, Adora3, Ager, Ahr, AI182371, Aicda, Aire, Angpt1, Ankrd17, Anxa1, Anxa3, Ap1g1, Apbb1ip, Aplf, Apoa1, Apoa2,
App, Arg1, Arid5a, Arl8b, Arrb2, Ascl2, Atad5, Atg5, Azgp1, B2m, Batf, Bcl10, Bcl3, Bcl6, Bcr, Bid, Brd2, Brd4, Bst2, Btk, Btla, C1qa, C1qb, C1qbp, C1qc,
C1ra, C1rb, C1s1, C1s2, C2, C3, C4a, C4b, C4bp, C6, C7, C8a, C8b, C8g, C9, Cadm1, Calhm6, Card9, Cbl, Ccl19, Ccl2, Ccl3, Ccr2, Ccr6, Ccr7,
Cd160, Cd177, Cd180, Cd19, Cd1d1, Cd2, Cd22, Cd226, Cd244a, Cd24a, Cd27, Cd274, Cd28, Cd300a, Cd300lb, Cd36, Cd37, Cd40, Cd40lg, Cd46, Cd47, Cd55, Cd55b, Cd59a, Cd59b,
Cd5l, Cd69, Cd7, Cd70, Cd74, Cd80, Cd81, Cd84, Cd86, Cd8a, Cd96, Cdh17, Cdr2, Ceacam1, Cebpb, Cebpg, Cfb, Cfd, Cfh, Cfhr2, Cfhr4, Cfi, Cfp, Cgas, Chga,
Clcf1, Clec12b, Clec2d, Clec4d, Clec4e, Clec4g, Clec7a, Clnk, Clu, Cmtm7, Colec10, Colec11, Coro1a, Cr1l, Cr2, Cracr2a, Crhr1, Crk, Crp, Crtam, Csf2rb, Csf2rb2, Ctsc, Ctsg, Ctsh,
Cuedc2, Cx3cr1, Cxcl1, Cxcl5, Cxcr2, Cybc1, Cyrib, D6Wsu163e, Dao, Dbh, Ddrgk1, Ddx1, Ddx21, Ddx60, Dennd1b, Dhx36, Dhx58, Dll1, Dnajb9, Dnase1, Dnase1l3, Dock10, Dock11, Dock2, Dpp4,
Dusp10, Dusp22, Dysf, Ebag9, Eif2ak4, Elane, Emp2, Enpp1, Enpp3, Entpd7, Eomes, Ep300, Ephb2, Ephb6, Ercc1, Evpl, Exo1, Exosc3, Exosc6, F2, F2rl1, Fadd, Fas, Fbxo38, Fcer1a,
Fcer1g, Fcer2a, Fcgr1, Fcgr2b, Fcgr3, Fcgr4, Fcmr, Fcna, Fcnb, Fcrlb, Fer, Fes, Ffar2, Ffar3, Fgl2, Fgr, Foxf1, Foxj1, Foxp1, Foxp3, Fut7, Fzd5, Gab2, Gadd45g, Galnt2,
Gapt, Gata1, Gata2, Gata3, Gbf1, Gfer, Gfus, Gimap3, Gimap5, Gkn2, Gm13271, Gm13275, Gm13276, Gm13283, Gm42742, Gnai1, Gnaq, Gpi1, Gpr15lg, Gpr183, Grb2, Grn, Grp, Gzmb, Gzmc,
Gzmk, Gzmm, H2-D1, H2-DMa, H2-DMb1, H2-DMb2, H2-K1, H2-M1, H2-M10.1, H2-M11, H2-M2, H2-M3, H2-M9, H2-Q10, H2-Q6, H2-Q7, H2-T23, H2-T24, H2-T3, H60b, H60c, Havcr2, Hc, Hcst, Hfe,
Hk1, Hlx, Hmces, Hmgb1, Hmox1, Hprt1, Hpx, Hspa8, Hspd1, Htr2a, Icam1, Icosl, Ifi35, Ifna1, Ifna11, Ifna12, Ifna13, Ifna14, Ifna15, Ifna16, Ifna2, Ifna4, Ifna5, Ifna6, Ifna7,
Ifna9, Ifnab, Ifnb1, Ifne, Ifng, Ifnk, Igf2, Igha, Ighd, Ighe, Ighg1, Ighg2b, Ighg2c, Ighg3, Ighm, Ighv1-11, Ighv1-12, Ighv1-15, Ighv1-16, Ighv1-22, Ighv1-23, Ighv1-24, Ighv1-26, Ighv1-31, Ighv1-34,
Ighv1-39, Ighv1-4, Ighv1-42, Ighv1-43, Ighv1-47, Ighv1-5, Ighv1-50, Ighv1-53, Ighv1-54, Ighv1-55, Ighv1-56, Ighv1-58, Ighv1-61, Ighv1-62-3, Ighv1-63, Ighv1-64, Ighv1-66, Ighv1-67, Ighv1-7, Ighv1-72, Ighv1-75, Ighv1-76, Ighv1-77, Ighv1-78, Ighv1-80,
Ighv1-81, Ighv1-82, Ighv1-84, Ighv1-85, Ighv10-1, Ighv10-3, Ighv11-1, Ighv11-2, Ighv12-3, Ighv13-2, Ighv14-1, Ighv14-2, Ighv14-3, Ighv14-4, Ighv16-1, Ighv2-2, Ighv2-3, Ighv2-4, Ighv2-5, Ighv2-6, Ighv2-6-8, Ighv2-7, Ighv2-9, Ighv2-9-1, Ighv3-1,
Ighv3-3, Ighv3-4, Ighv3-5, Ighv3-6, Ighv3-8, Ighv4-1, Ighv5-12, Ighv5-12-4, Ighv5-16, Ighv5-17, Ighv5-4, Ighv5-6, Ighv5-9, Ighv6-3, Ighv6-4, Ighv6-5, Ighv6-6, Ighv6-7, Ighv8-11, Ighv8-12, Ighv8-13, Ighv8-2, Ighv8-4, Ighv8-5, Ighv8-6,
Ighv8-8, Ighv8-9, Ighv9-1, Ighv9-2, Ighv9-3, Ighv9-4, Iglc1, Iglc2, Iglc3, Igll1, Il10, Il12a, Il12b, Il12rb1, Il12rb2, Il13, Il13ra2, Il17a, Il17f, Il18, Il18r1, Il18rap, Il1b, Il1r1, Il2,
Il20rb, Il21, Il23a, Il23r, Il27, Il27ra, Il2rb, Il33, Il4, Il4i1, Il4ra, Il5, Il6, Il6ra, Il7r, Il9, Il9r, Inava, Inpp5d, Ins1, Ins2, Irak3, Irak4, Irf1, Irf4,
Irf5, Irf7, Irf8, Irf9, Itfg2, Itgal, Itgam, Itgb2, Itgb2l, Itm2a, Ivl, Jag1, Jagn1, Jak2, Jak3, Jmjd1c, Kars1, Kctd9, Kdm5d, Kif5b, Kit, Klhl22, Klk7, Klrb1, Klrb1a,
Klrb1b, Klrb1c, Klrb1f, Klrc1, Klrc2, Klrc3, Klrd1, Klre1, Klri1, Klri2, Klrk1, Kmt2a, Kmt2e, Kmt5b, Kmt5c, Krt1, Lacc1, Lag3, Lamp1, Lao1, Laptm5, Lbp, Lcp1, Lef1, Lep,
Lfng, Lgals1, Lgals3, Lgals8, Lgals9, Lig4, Lilrb4a, Lipa, Loxl3, Lrp1, Lta, Ly9, Lyn, Lypd10, Lypd11, Lyst, Mad2l2, Malt1, Map3k7, Mapk3, Masp1, Masp2, Mavs, Mbl1, Mbl2,
Mdk, Men1, Mfng, Mif, Milr1, Mir181b-1, Mir181b-2, Mir301, Mir326, Mlh1, Mpo, Mr1, Mrgprb1, Mrgprb2, Mrgprx2, Ms4a2, Msh2, Msh6, Mtor, Muc19, Muc4, Myb, Myd88, Myo18a, Myo1f,
Myo1g, Mzb1, Nbn, Ncf1, Nckap1l, Ndfip1, Ndst2, Nectin2, Nectin4, Nfkbid, Nfkbiz, Nkg7, Nkx2-3, Nlrp3, Nlrp6, Nmi, Nmu, Nmur1, Nod2, Notch2, Nr4a3, Nsd2, Opa1, Otud5, P2rx7,
Parp3, Paxip1, Pck1, Pcyox1l, Pcyt1a, Pdcd1, Pdpk1, Pf4, Pgc, Phb1, Phb2, Phf14, Pi4k2a, Pik3c3, Pik3cb, Pik3r1, Pik3r6, Pirb, Pkn1, Pkp3, Pla2g3, Pla2g5, Plcg2, Plcl2, Pld2,
Plec, Plekhm2, Plxna1, Pms2, Pnp, Pomc, Pou2af1, Ppl, Ppp3cb, Pram1, Prdx1, Prdx2, Prf1, Prkaa1, Prkcd, Prkce, Prkcz, Prkdc, Psen1, Psen2, Ptafr, Ptk2b, Ptpn22, Ptpn6, Ptprc,
Ptx3, Pvr, Pycard, Rab27a, Rab44, Rabgef1, Rac2, Raet1d, Raet1e, Rag2, Rara, Rasgrp1, Rasgrp4, Rbp4, Rc3h1, Rc3h2, Relb, Rftn1, Rif1, Rigi, Ripk2, Ripk3, Rnf168, Rnf19b, Rnf8,
Rora, Rorc, Rps19, Rps6, Rsad2, Rtn4, S100a9, Sanbr, Sash3, Sbno2, Scimp, Scn11a, Scnn1b, Sectm1a, Sectm1b, Selenok, Sell, Sema4a, Sema6d, Sema7a, Serpinb9, Serpinb9b, Serpinb9c, Serpinb9d, Serpinb9e,
Serpinb9f, Serpinb9g, Serpinb9h, Serping1, Sftpd, Sh2d1a, Sh2d1b1, Sh2d1b2, Shld1, Shld2, Shld3, Siglecg, Sirt1, Slamf1, Slamf6, Slamf8, Slc11a1, Slc15a4, Slc18a2, Slc22a13, Slfn2, Smad7, Snap23, Snx4, Socs5,
Sphk2, Spi1, Spn, Spon2, St3gal1, Stap1, Stat3, Stat4, Stat5a, Stat5b, Stat6, Stx11, Stx4a, Stx7, Stxbp1, Stxbp2, Stxbp3, Sucnr1, Supt6, Susd4, Swap70, Syk, Tac1, Taok3, Tap1,
Tap2, Tbx21, Tcam1, Tcim, Tcirg1, Tek, Tfrc, Tgfb1, Tgfb2, Tgfb3, Ticam1, Tigit, Tlr2, Tlr3, Tlr4, Tlr9, Tmbim6, Tmem98, Tnf, Tnfaip3, Tnfrsf14, Tnfrsf1b, Tnfrsf4, Tnfsf13, Tnfsf18,
Tnfsf4, Traf2, Traf3ip2, Traf6, Trem1, Trem2, Trem3, Treml4, Trex1, Tril, Trim6, Trp53, Trp53bp1, Trpm4, Tsc1, Tusc2, Tyrobp, Ufl1, Ulbp1, Unc13d, Ung, Usp17le, Usp5, Vamp2, Vamp8,
Vav1, Vpreb3, Vsig4, Vsir, Was, Wdr1, Wnt5a, Xbp1, Xcl1, Xrcc4, Ywhag, Ywhaz, Zbtb1, Zbtb7b, Zc3h12a, Zfp35, Zp3, Zp3r, Zpbp2
